Organism: Mus musculus
Source: Enrichr library WikiPathways 2016
Set type: genes taking part in a curated pathway
Resource: http://www.wikipathways.org/index.php/Download_Pathways

Genes (11):
- Comt (catechol-O-methyltransferase)
- Cyp1a1 (cytochrome P450, family 1, subfamily a, polypeptide 1)
- Cyp1a2 (cytochrome P450, family 1, subfamily a, polypeptide 2)
- Cyp1b1 (cytochrome P450, family 1, subfamily b, polypeptide 1)
- Gsta5 (glutathione S-transferase alpha 5)
- Gstm5 (glutathione S-transferase, mu 5)
- Nqo1 (NAD(P)H dehydrogenase, quinone 1)
- Sult1e1 (sulfotransferase family 1E, member 1)
- Ugt1a1 (UDP glucuronosyltransferase 1 family, polypeptide A1)
- UGT1A3
- Ugt1a6a (UDP glucuronosyltransferase 1 family, polypeptide A6A)

Gene set: Estrogen metabolism Mus musculus WP1264
